Organism: Homo sapiens
Source: Enrichr library DisGeNET
Set type: genes associated with a disease
Resource: https://www.disgenet.org

Genes (16):
- GYPA (glycophorin A (MNS blood group))
- SLC29A1 (solute carrier family 29 member 1 (Augustine blood group))
- SLC10A2 (solute carrier family 10 member 2)
- KEL (Kell metallo-endopeptidase (Kell blood group))
- FCGR2B (Fc gamma receptor IIb)
- FCGR2C (Fc gamma receptor IIc (gene/pseudogene))
- CREB3L4 (cAMP responsive element binding protein 3 like 4)
- OCRL (OCRL inositol polyphosphate-5-phosphatase)
- ACKR1 (atypical chemokine receptor 1 (Duffy blood group))
- RHCE (Rh blood group CcEe antigens)
- FIP1L1 (factor interacting with PAPOLA and CPSF1)
- SLC14A1 (solute carrier family 14 member 1 (Kidd blood group))
- RHD (Rh blood group D antigen)
- ABO (ABO, alpha 1-3-N-acetylgalactosaminyltransferase and alpha 1-3-galactosyltransferase)
- HLA-A (major histocompatibility complex, class I, A)
- FCGR2A (Fc gamma receptor IIa)

Gene list: Erythroblastosis, Fetal
